Organism: Homo sapiens
Source: DGIdb

Targets (4):
- ANXA1 (annexin A1): TEND
- AR (androgen receptor): DTC
- NFE2L2 (NFE2 like bZIP transcription factor 2): DTC
- NR3C1 (nuclear receptor subfamily 3 group C member 1): agonist; ChEMBL, TEND, TdgClinicalTrial

Compound: FLUMETHASONE PIVALATE
